Organism: Mus musculus
Source: Alliance of Genome Resources curated wild-type expression
Aspect: anatomical structure

Genes expressed here (3):
- Gpx4 (glutathione peroxidase 4): (TS28, immunohistochemistry) PMID:16684775
- Oprk1 (opioid receptor, kappa 1): (TS21, RNA in situ) PMID:9502813
- Tjp1 (tight junction protein 1): (TS28, immunohistochemistry) PMID:8201022

Further genes annotated to more specific terms (5):
- Arx (aristaless related homeobox)
- Gja1 (gap junction protein, alpha 1)
- Gjb2 (gap junction protein, beta 2)
- Gpx7 (glutathione peroxidase 7)
- Ric8a (RIC8 guanine nucleotide exchange factor A)

Structure: arachnoid mater
Identifier: EMAPA:32659
Parent terms: part of leptomeninges
Child terms with annotated genes: spinal cord arachnoid mater (1); brain arachnoid mater (5)
